Organism: Homo sapiens
Source: Enrichr library Rummagene transcription factors
Set type: gene sets mined from supplementary tables of open-access papers
Resource: https://rummagene.com/

Genes (593):
ABL1, ACKR3, ADCY1, ADCY2, ADCY3, ADCY4, ADCY5, ADCY6, ADCY7, ADCY8, ADCY9, AHR, AKT1, AKT2, ANAPC11, ANAPC5, ANAPC7, APAF1, APC, API5, AR, AREG, ARID1A, ARID3A, ARID4A,
ARNT, ARRB1, ARRB2, ASH2L, ATF3, ATM, ATR, AURKA, AXIN2, BAD, BAK1, BAX, BCL2, BCL2L1, BCL2L11, BID, BIRC2, BIRC3, BIRC5, BIRC8, BMI1, BPIFB1, BRAF, BRAP, BRCA1,
BRD2, BRD7, BRMS1, BTG3, BTRC, BUB1, CARM1, CASP3, CASP7, CASP8, CASP9, CASZ1, CAV1, CBX3, CBX5, CCNA2, CCNB1, CCNB2, CCNC, CCND1, CCND3, CCNE1, CCNE2, CCNH, CD44,
CDC20, CDC25A, CDC25B, CDC25C, CDC42, CDC6, CDH1, CDK1, CDK2, CDK3, CDK4, CDK6, CDK7, CDKN1A, CDKN1B, CDKN2A, CDKN2B, CDKN2C, CDT1, CEBPA, CEBPD, CEBPE, CENPA, CER1, CFLAR,
CHD1L, CHEK1, CHEK2, CHUK, CIP2A, CITED2, COL10A1, COL11A1, COL11A2, COL12A1, COL13A1, COL14A1, COL15A1, COL16A1, COL17A1, COL18A1, COL19A1, COL1A1, COL1A2, COL20A1, COL22A1, COL23A1, COL24A1, COL25A1, COL26A1,
COL27A1, COL28A1, COL2A1, COL3A1, COL4A1, COL4A2, COL4A3, COL4A4, COL4A5, COL4A6, COL5A1, COL5A2, COL5A3, COL6A1, COL6A2, COL6A3, COL6A5, COL6A6, COL7A1, COL8A1, COL8A2, COL9A1, COL9A2, COL9A3, COMMD3-BMI1,
COPS2, COPS5, CREB1, CREBBP, CSN2, CSNK1A1, CTNNB1, CTNNBIP1, CUL1, CXCL1, CXCL10, CXCL11, CXCL12, CXCL13, CXCL14, CXCL16, CXCL17, CXCL2, CXCL3, CXCL5, CXCL6, CXCL9, CXCR1, CXCR2, CXCR3,
CXCR4, CXCR5, CXCR6, CYCS, DAXX, DDB1, DDB2, DDX5, DHH, DLL1, DNMT1, DNMT3A, DOK1, DUSP4, DVL1, DVL1P1, DYRK1A, E2F1, E2F2, E2F3, E2F4, E2F5, E2F6, E2F7, E2F8,
ECE1, EDN1, EDN2, EDNRA, EED, EGF, EGFR, EGLN1, EGLN3, EGR1, ELF4, EP300, ERCC1, ERCC3, ESR1, ESR2, EZH2, EZR, FADD, FAS, FASLG, FBXO5, FGF1, FGF2, FGFR1,
FGFR2, FGFR3, FGFR4, FLT4, FN1, FOS, FOSL1, FOXA1, FOXC2, FOXM1, FOXO1, FOXO3, FZD1, FZR1, GAB2, GAB4, GADD45A, GLI1, GLI2, GLI3, GMNN, GNA11, GNA12, GNA13, GNAI1,
GRB2, GRK2, GSC, GSK3B, GTF2H1, HBEGF, HCFC1, HDAC1, HDAC2, HDAC3, HDAC8, HELLS, HEY1, HGF, HIC1, HIF1A, HMGA1, HMGA2, HMMR, HNRNPD, HRAS, HSPA5, IGF1, IGF1R, IGF2R,
IHH, IKBKB, IL1A, IL1B, IL1R1, ILK, INSR, IPCEF1, IRF3, IRS1, IRS2, IRS4, ITGA1, ITGA10, ITGA11, ITGA2, ITGA2B, ITGA3, ITGA4, ITGA5, ITGA6, ITGA7, ITGA8, ITGA9, ITGAV,
ITGB1, ITGB2, ITGB3, ITGB4, ITGB5, ITGB6, ITGB7, ITGB8, JAG1, JAK1, JAK2, JAK3, JMY, JUN, JUND, JUP, KAT2A, KAT2B, KAT5, KDM1A, KDM2A, KDM5B, KDR, KLF6, KMT2E,
KPNA2, KPNB1, KRAS, L1CAM, LAMA1, LAMB1, LAMTOR5, LATS2, LEF1, LGALS1, LHX2, LIN52, LMNA, LMNB1, LOXL1, LOXL2, LOXL3, LTA, MAP2K1, MAP2K2, MAP3K14, MAP3K5, MAPK1, MAPK14, MAPK3,
MAPK7, MAPK8, MAPKAPK2, MAX, MCL1, MCM10, MCM6, MCM7, MCPH1, MDM2, MDM4, MET, MGA, MICA, MICB, MMP1, MMP2, MMP9, MNT, MTA3, MXD3, MYB, MYBL2, NCOA3, NCOA6,
NCOA7, NCOR2, NDN, NEDD1, NEDD8, NFKB1, NFKBIA, NFYA, NFYB, NFYC, NOS3, NOTCH1, NPDC1, NPM1, NR2F2, NR3C1, NR4A1, NRAS, NRIP1, NRP1, NSMCE3, ORC5, PA2G4, PAK1, PARP1,
PAWR, PAX8, PBRM1, PCNA, PDGFA, PDGFB, PDGFRA, PDGFRB, PEBP4, PELP1, PF4, PF4V1, PHB1, PHF19, PIAS2, PIK3C2A, PIK3C2B, PIK3C3, PIK3CA, PIK3CB, PIK3CD, PIK3CG, PIK3R1, PIK3R2, PIK3R3,
PIK3R5, PITX1, PLEC, PLK1, PMAIP1, POLR2A, PPARD, PPBP, PPP1CA, PPP1CB, PPP1CC, PPP1R13B, PPP2CA, PPP2CB, PPP2R1A, PPP2R1B, PPP2R2A, PPP2R2B, PPP2R2C, PPP2R2D, PRKAA2, PRKACA, PRKACB, PRMT2, PRMT5,
PRRT2, PTCH1, PTEN, PTK2, PTPA, PTPN1, PTPN14, QKI, RACK1, RAD18, RAD51, RAD51AP1, RAD9A, RAET1E, RAET1G, RAET1L, RAF1, RARA, RARB, RB1, RBBP4, RBBP8, RBL1, RBL2, RBPJ,
RECQL4, REL, RELA, RING1, RNF2, ROS1, RPS3, S100A4, SETD7, SETDB1, SFN, SHC1, SHC2, SHC3, SHC4, SHH, SIAH1, SIN3A, SIN3B, SIRT1, SIVA1, SKP1, SKP2, SLC39A6, SLC9A1,
SMAD2, SMAD3, SMAD4, SMAD7, SMARCA4, SMO, SNAI1, SNAI2, SNAPC1, SNIP1, SOS1, SP1, SP2, SP3, SRC, SRF, STAT1, STAT3, STK36, SUFU, SUMO1, SUV39H1, SUZ12, TBP, TCF4,
TGFA, TGFB1, TGFBR1, TGFBR2, THBS1, THBS2, THRA, THRB, TNF, TNFRSF1A, TNFRSF1B, TNFRSF21, TNFSF10, TNFSF11, TNFSF9, TP53, TP53BP1, TP53BP2, TP63, TP73, TRADD, TRAF1, TRAF2, TRIM16, TRIM16L,
TRIM28, TRIM63, TRRAP, TUBG1, TUBG2, TWIST1, UBC, UHRF1, UHRF2, ULBP1, ULBP2, ULBP3, USP22, VCL, VEGFA, VEGFB, VEGFC, VHL, VIM, VTN, WNT1, WNT10B, WNT11, WNT2, WNT2B,
WNT3, WNT3A, WNT4, WNT5A, WNT7A, WNT7B, XIAP, YBX1, YWHAB, YWHAE, YWHAG, YWHAH, YWHAQ, YWHAZ, ZBTB17, ZEB1, ZEB2, ZNF346

Gene set: PMC5543083-41467 2017 268 MOESM5 ESM.xlsx-Interactions In E2F1 map-Supplementary Data 4 Interactions Between Nodes In E2F1 Map Cytoscape Version E2F1
Study: PMC5543083
